cell adhesion involved in heart morphogenesis
Macaca mulatta, Gene Ontology annotations

The attachment of a cell, either to another cell or to an underlying substrate such as the extracellular matrix, via cell adhesion molecules that contributes to the shaping of the heart.

Identifier: GO:0061343
Parent terms: is a cell adhesion; part of heart morphogenesis
Child terms with annotated genes: endocardial cushion fusion (4)
Aspect: biological process
Evidence codes: IEA electronic annotation

Genes annotated directly (1):
- FLRT2 (fibronectin leucine rich transmembrane protein 2): involved in, IEA

Further genes annotated to more specific terms (4):
- ACVR1 (activin A receptor type 1)
- GATA5 (GATA binding protein 5)
- TGFB2 (transforming growth factor beta 2)
- TGFBR2 (transforming growth factor beta receptor 2)
